# CK1G2 (casein kinase 1 gamma 2)

Organism: Homo sapiens
Source: KEA3, The Kinase Library library
Content: substrates predicted from peptide-array kinase motifs

Predicted substrates (718):
ABCF1, ABT1, ACBD3, ACBD5, ADAMTS19, ADCY9, ADRA2A, AEBP2, AFF4, AGGF1, AHCTF1, AKAP12, ALX1, ANAPC2, ANAPC5, ANK2, ANK3, ANKHD1, ANKRD50, ANXA2, ANXA5, ANXA6, APBB2, APOB, APOBR,
APP, APPL2, AQR, AREL1, ARHGAP18, ARHGAP21, ARHGAP9, ARHGDIA, ARHGDIB, ARHGEF12, ARHGEF2, ARHGEF26, ARID4A, ARID4B, ARMCX3, ARVCF, ATG2A, ATG2B, ATP13A1, ATP2B1, ATP2B4, ATP6V0A2, ATRX, AZI2, BABAM1,
BACE2, BAZ1B, BAZ2B, BBX, BECN1, BICD2, BID, BIRC6, BLTP3B, BOD1L1, BRMS1, BRPF1, BRWD1, BTK, BUB1B, BYSL, BZW2, C1QBP, C5AR1, CA9, CABIN1, CACHD1, CADPS2, CALD1, CAMSAP2,
CARD11, CASP8AP2, CASZ1, CAV1, CBL, CC2D1A, CCAR1, CCDC138, CCDC18, CCDC82, CCDC97, CD300A, CDC23, CDC25B, CDC34, CDC37, CDC37L1, CDC45, CDV3, CEBPD, CEBPZ, CENPC, CEP120, CEP131, CEP170,
CEP43, CEP97, CERS2, CFAP418, CHD3, CHD4, CHD7, CHD9, CHGA, CHGB, CHL1, CHRAC1, CHRDL2, CHRM2, CHUK, CIC, CLASP1, CLASP2, CLGN, CLIC1, CLIC4, CLNS1A, CLSPN, CNOT12, CNTROB,
COPA, COPG1, COQ9, CPAP, CPD, CPLX1, CPSF2, CPSF3, CRAMP1, CTDP1, CTNND1, CWC27, CWF19L2, CYB5B, CYTIP, DAAM1, DCAF5, DCLRE1A, DDX21, DDX50, DEK, DHX16, DHX57, DHX8, DIP2B,
DLGAP1, DMTF1, DNAAF2, DNAJC1, DNAJC2, DNAJC9, DNTTIP2, DOCK11, DOCK7, DOCK9, DPF3, DPH2, DVL2, DVL3, DYNC1LI1, DYNC2I1, DYSF, EDC4, EEF1B2, EEF2K, EHBP1, EHBP1L1, EIF1AD, EIF2AK1, EIF2B5,
EIF3A, EIF3B, EIF3J, EIF4A2, EIF4G1, EIF4G2, EIF4G3, EIF5, EIF5B, EIF6, ELFN2, EMCN, EMD, EML4, ENTR1, EPS15, EPS8, ERBIN, ERCC6, ERCC6L, ERICH4, EVA1B, EXOC1, F5, FAM13A,
FAM169A, FAM174B, FAM174C, FANCB, FBP2, FBXO46, FBXW9, FCHO2, FER, FERMT3, FGD3, FIP1L1, FKBP15, FKBP4, FLNA, FLNB, FLVCR2, FLYWCH1, FLYWCH2, FMR1, FOXK1, FOXO3, FRMD5, FRYL, FTH1,
FTO, FTSJ3, FUNDC1, FXR1, FXYD1, G3BP2, GAK, GCFC2, GNL1, GNL2, GOLGB1, GOLIM4, GOLM1, GPAM, GPATCH11, GPATCH2, GPN1, GRB2, GRK4, GRM5, GTF2I, H2AZ1, H2AZ2, HDGF, HDGFL2,
HINT1, HIRIP3, HJURP, HNRNPC, HNRNPUL2, HP1BP3, HPS5, HRC, HS1BP3, HSP90AB1, HSPB1, HTATSF1, HTT, IFI16, IKBKB, IL13RA1, ILF2, IPO5, IRGQ, IRS1, IRS4, ITPA, KANSL2, KAT6A, KDM2B,
KDM4C, KDR, KIAA1328, KIF14, KIF21A, KIF3A, KIRREL1, KLHDC4, KMT2D, KNL1, KRI1, KTN1, LARP1, LARP1B, LARP7, LAT2, LDB1, LEO1, LIMCH1, LMBRD1, LMO7, LONP1, LRBA, LRRC47, LRRC66,
LRRFIP2, LTV1, LYSMD2, MACF1, MADD, MAP1A, MAP1B, MAP2, MAP3K5, MAP7, MAPK1IP1L, MAT2B, MCCC1, MCM3, MCM3AP, MCM7, MCRS1, MDC1, MDM2, MDN1, MED1, MED12L, METAP2, MFAP1, MIER1,
MIER2, MIER3, MISP3, MKI67, MLLT1, MLXIP, MPHOSPH10, MRC1, MRPS18B, MSL3, MTCL1, MTMR3, MTRES1, MYBBP1A, MYH1, MYH10, MYH11, MYH13, MYH2, MYH6, MYH7, MYH9, MYO5A, MYOF, NAP1L1,
NAP1L4, NASP, NAV1, NBAS, NBN, NCAPD2, NCAPG, NCAPH, NEB, NEBL, NECTIN4, NEMF, NES, NET1, NEXN, NFAT5, NFE2, NFKB1, NFKB2, NFKBIA, NHS, NHSL2, NIN, NIPBL, NOM1,
NOP58, NOS1AP, NPEPPS, NPHP1, NPM3, NPR3, NRAP, NRBP2, NRCAM, NSD2, NSFL1C, NUCKS1, NUCLEOLIN, NUP153, NUP188, NUP205, NUP98, NUPR1, OBSCN, OCLN, OGA, OLR1, OSBPL8, OSTF1, OTUD4,
OTUD7B, PACSIN2, PACSIN3, PAG1, PAK2, PALM2AKAP2, PALMD, PAPOLA, PAX3, PAXBP1, PBRM1, PCLO, PCM1, PCNA, PCNP, PCNT, PCNX3, PDCD11, PDCL, PDZD8, PEBP1, PECAM1, PEX14, PGRMC1, PGRMC2,
PHACTR4, PHAX, PHF14, PHF23, PHF3, PHLDB2, PHRF1, PIEZO2, PIK3C3, PJA1, PJA2, PKP3, PLA2G4A, PLEKHF2, PLIN2, PLPP1, PLXNB2, PNMA2, POLR2E, POP1, POP5, PPFIBP1, PPP1R12A, PPP1R1B, PPP2R2A,
PPP2R2D, PPP4R3B, PRDM16, PRDX6, PREX1, PRKAR1B, PRKCB, PRKDC, PRKN, PROS1, PROSER2, PRPF3, PRR12, PRRC2C, PRRT4, PRUNE2, PSEN1, PSEN2, PSIP1, PSMD1, PTGES3L, PTK2, PTPN11, PTPN13, PTPN23,
PTPN7, PUS7, PWP1, QSER1, RAB11FIP1, RAB11FIP3, RAB20, RABGAP1L, RACGAP1, RANBP2, RASEF, RBBP5, RBBP8, RBM15, RBM25, RBM34, RBM8A, RCN2, RELA, RETREG2, RETREG3, RFC1, RFX3, RGPD1, RGPD2,
RGPD3, RGPD4, RHO, RIC8A, RIF1, RILP, RMDN3, RNF213, RNF34, RNF4, RPLP0, RPLP1, RPLP2, RPS14, RPS26, RPS6KB2, RRM2B, RRP1B, RSF1, RSRC1, SAFB, SAP30BP, SAP30L, SART1, SAXO6,
SBF1, SBF2, SBNO1, SCAF1, SCAF11, SCAF8, SCRIB, SDC1, SDF4, SEC22B, SEC63, SEMA4C, SEMA4F, SEMA4G, SENP6, SEPTIN9, SETD1B, SF3B1, SF3B2, SFSWAP, SHCBP1, SHROOM2, SHTN1, SIK2, SIN3A,
SIX5, SLC12A4, SLC12A7, SLC16A1, SLC18A2, SLC2A13, SLC35A5, SLC38A12, SLC38A2, SLC4A2, SLC6A15, SLC9A5, SLK, SLU7, SMARCA4, SMARCA5, SMARCAD1, SMARCC1, SMARCC2, SMG6, SMG9, SMTNL2, SNAI1, SNAPC5, SNCB,
SNIP1, SNN, SON, SP100, SPAG9, SPARCL1, SPEN, SPIRE1, SPTLC3, SRCAP, SRRM2, SSRP1, STAG2, STIM2, STIMATE, STIMATE-MUSTN1, STK10, STK3, STK38, STK4, STRIP1, STRN, STRN4, SUDS3, SUGP1,
SUPT16H, SVIL, SYNM, SYNPO2, SYNRG, TACC3, TAF1, TANC2, TANK, TAOK3, TAX1BP1, TBC1D2B, TCEAL5, TCF7L2, TCOF1, THBS1, THOC7, THRAP3, TICRR, TLE7, TLN1, TMEM115, TMEM169, TMF1, TMX1,
TMX4, TNNC2, TOP2B, TOPBP1, TOR1AIP1, TP53BP1, TPR, TRAF7, TRIM28, TRIP12, TRMT112, TRPV2, TSC1, TSC2, TSC22D2, TSHZ1, TSPYL2, TSR1, TTBK2, TTN, TUBB1, TUBB3, TVP23B, TVP23C, TXLNB,
TXLNG, TXNDC17, UBA6, UBR5, UFL1, UGDH, USO1, USP14, USP15, USP16, USP42, USP47, USP9X, UTP18, UTP20, UVSSA, VANGL2, VCP, VPS13B, VPS18, VPS26A, VPS35L, VTN, WAPL, WASF2,
WASHC2A, WASHC2C, WASHC4, WDHD1, WDR3, WDR44, WDR55, WDR75, WWC2, XPC, XPO4, XRCC1, YARS1, YBX3, YIPF2, YLPM1, ZBTB1, ZBTB3, ZBTB37, ZBTB7A, ZC3H11A, ZC3H11B, ZC3H15, ZC3H18, ZC3H4,
ZCRB1, ZCWPW1, ZEB1, ZEB2, ZFC3H1, ZFP62, ZGPAT, ZKSCAN8, ZMYM2, ZMYND11, ZNF148, ZNF24, ZNF280D, ZNF608, ZNF644, ZNF654, ZNF777, ZSCAN20
